GO term: NEDD8 activating enzyme activity
Species: Saccharomyces cerevisiae S288C
Database: Gene Ontology annotations
Description: Catalysis of the initiation of the NEDD8 (RUB1) conjugation cascade.
Identifier: GO:0019781
Synonyms: RUB1 activating enzyme activity
Parent terms: is a ubiquitin-like modifier activating enzyme activity
Aspect: molecular function
Evidence codes: IBA biological aspect of ancestor; IDA direct assay; IEA electronic annotation; IMP mutant phenotype

Genes annotated directly (2):
- UBA3 (NEDD8-activating protein UBA3): enables, IDA PMID:9545234; IEA; IBA
- ULA1 (Ula1p): enables, IMP PMID:9531531; IDA PMID:9545234; IEA; IBA

Complexes and other annotated entities (1):
- UBA3-ULA1 E1 enzyme: enables, IDA PMID:9545234
